Organism: Rattus norvegicus
Source: Alliance of Genome Resources disease annotations
Evidence codes: IEA electronic annotation

Associated genes (1):
- Cpa6 (carboxypeptidase A6): implicated via orthology, IEA based on CPA6 (Hsa)

Disease: familial temporal lobe epilepsy 5
A temporal lobe epilepsy that has material basis in heterozygous mutation in the CPA6 gene on chromosome 8q13.
Identifier: DOID:0060752
Synonyms: ETL5
Parent terms: is a autosomal dominant disease; is a autosomal recessive disease; is a temporal lobe epilepsy
